Life stage: 390 min post first-cleavage Ce
Species: Caenorhabditis elegans
Database: WormBase development annotations
Description: The time period encompassing the 390th minute post first cleavage at 20 Centigrade with respect to Sulston's lineage tree.
Identifier: WBls:0000501
Parent terms: is a occurrent; is a C. elegans life stage occurring during bean embryo; part of bean embryo Ce

Genes expressed at this stage: WBPaper00040986 (56):
- ceh-43 (Homeobox domain-containing protein;Homeobox protein ceh-43)
- nhr-23 (Nuclear hormone receptor family member nhr-23)
- sdz-28 (BTB domain-containing protein)
- dsl-1 (Delta-like protein dsl-1)
- gadr-1 (pseudo)
- egl-27 (Egg-laying defective protein 27;GATA-type domain-containing protein)
- madf-10 (MADF domain-containing protein)
- ceh-21 (Homeobox protein ceh-21)
- C25D7.10 (TPT domain-containing protein)
- nhr-68 (NR LBD domain-containing protein;Nuclear hormone receptor family member nhr-68)
- sup-37 (C2H2-type domain-containing protein)
- dhhc-10 (Palmitoyltransferase)
- glp-1 (glp-1/Notch intracellular domain)
- lsy-27 (Zinc finger protein lsy-27)
- ceh-6 (Homeobox protein ceh-6)
- R144.3 (C2H2-type domain-containing protein)
- alr-1 (Homeobox ARX homolog alr-1)
- myrf-2 (Myelin regulatory factor homolog 2, N-terminal)
- ama-1 (DNA-directed RNA polymerase II subunit RPB1)
- moe-3 (CCCH-type zinc finger protein moe-3)
- fkh-4 (Forkhead box protein fkh-4)
- nhr-49 (NR LBD domain-containing protein;Nuclear hormone receptor family member nhr-49)
- attf-4 (AT hook-containing protein attf-4)
- ttx-3 (LIM/homeobox protein ttx-3)
- C50F7.5 (Basic proline-rich protein)
- tbx-8 (T-box transcription factor tbx-8)
- rad-54.L2 (Helicase ARIP4;Helicase ATP-binding domain-containing protein)
- saeg-2 (Suppressor of activated egl-4 protein 2)
- cdc-5L (Cell division cycle 5-like protein)
- cep-1 (Transcription factor cep-1)
- nfyb-1 (Nuclear transcription factor Y subunit nfyb-1)
- pha-4 (Defective pharyngeal development protein 4)
- elt-6 (Transcription factor elt-6)
- F21D5.9 (C2H2-type domain-containing protein)
- pal-1 (Homeobox protein pal-1)
- lin-39 (Homeobox protein lin-39)
- lin-26 (Transcription factor lin-26)
- unc-130 (Forkhead box protein unc-130)
- mab-5 (Homeobox protein mab-5)
- swsn-7 (ARID domain-containing protein;SWI/SNF chromatin remodeling complex subunit swsn-7)
- ges-1 (Gut esterase 1)
- zip-8 (bZIP transcription factor 8)
- rbm-26 (C3H1-type domain-containing protein;RRM domain-containing protein)
- eor-1 (C2H2-type domain-containing protein;Zinc finger protein)
- ceh-16 (Homeobox protein engrailed-like ceh-16)
- die-1 (C2H2-type domain-containing protein)
- elt-1 (GATA-type domain-containing protein;Transcription factor elt-1)
- pgp-3 (Multidrug resistance protein pgp-3)
- cnd-1 (Neurogenic differentiation factor 1)
- egl-5 (Homeobox protein egl-5)
- tps-2 (Alpha,alpha-trehalose-phosphate synthase;Trehalose-6-phosphate phosphatase C-terminal domain-containing protein)
- nhr-25 (Nuclear hormone receptor family member nhr-25)
- nhr-171 (Nuclear receptor domain-containing protein)
- ceh-41 (Homeobox domain-containing protein)
- mnm-2 (Zinc finger protein mnm-2)
- nhr-69 (Nuclear hormone receptor family member nhr-69)
